Organism: Rattus norvegicus
Source: miEAA, miRWalk GO mature

microRNAs (56):
- rno-let-7e
- rno-miR-124-3p
- rno-miR-499-5p
- rno-miR-195-5p
- rno-miR-24-3p
- rno-miR-29c-3p
- rno-let-7a-5p
- rno-miR-133b-3p
- rno-miR-29a-3p
- rno-miR-1-3p
- rno-miR-181b-5p
- rno-miR-222-3p
- rno-miR-30c-5p
- rno-miR-30b-5p
- rno-let-7d
- rno-let-7b
- rno-let-7b-5p
- rno-miR-15b-5p
- rno-miR-208a-3p
- rno-miR-21-5p
- rno-miR-146a-5p
- rno-miR-98-5p
- rno-let-7i-5p
- rno-miR-7a-5p
- rno-miR-18a-5p
- rno-miR-16-5p
- rno-miR-494-3p
- rno-miR-129-5p
- rno-miR-30a-5p
- rno-let-7c-5p
- rno-let-7i
- rno-miR-23a-3p
- rno-miR-132-3p
- rno-miR-30d-5p
- rno-miR-290
- rno-miR-128-3p
- rno-miR-30e-5p
- rno-miR-133a-3p
- rno-miR-185-5p
- rno-miR-223-3p
- rno-miR-214-3p
- rno-miR-382-5p
- rno-miR-29b-3p
- rno-miR-324-5p
- rno-let-7e-5p
- rno-miR-138-5p
- rno-miR-92a-3p
- rno-miR-322-5p
- rno-miR-221-3p
- rno-miR-328a-3p
- rno-miR-23b-3p
- rno-let-7d-5p
- rno-let-7d-3p
- rno-miR-144-3p
- rno-miR-320-3p
- rno-miR-338-3p

microRNA set: GO0005829 cytosol
